Organism: Xenopus laevis
Source: Alliance of Genome Resources disease annotations
Evidence codes: IEA electronic annotation

Associated genes (2):
- ror1.S (receptor tyrosine kinase-like orphan receptor 1 S homeolog): implicated via orthology, IEA based on ROR1 (Hsa)
- ror1.L (receptor tyrosine kinase-like orphan receptor 1 L homeolog): implicated via orthology, IEA based on ROR1 (Hsa)

Disease: autosomal recessive nonsyndromic deafness 108
An autosomal recessive nonsyndromic deafness that has material basis in homozygous mutation in the ROR1 gene on chromosome 1p31.
Identifier: DOID:0080263
Synonyms: autosomal recessive deafness 108; DFNB108; HEARING LOSS, AUTOSOMAL RECESSIVE 108; ROR1-RELATED CONDITION
Parent terms: is a autosomal recessive nonsyndromic deafness
